# 5-hydroxy-L-tryptophan decarboxylase activity (GO:0036467)

Organism: Mus musculus
Source: miEAA, GO Annotations indirect mature

microRNAs (2):
mmu-miR-122-5p, mmu-miR-124-3p
